Schmorl's node
Homo sapiens, Human Phenotype Ontology gene annotations

A Schmorl's node is the herniation of nucleus pulposus through the cartilaginous and bony end plate into the body of the adjacent vertebra.

Identifier: HP:0030041
Synonyms: Schmorl's nodes
Parent terms: is a Abnormal vertebral morphology

Genes with this phenotype in their diseases (3):
- COL2A1 (collagen type II alpha 1 chain): mild spondyloepiphyseal dysplasia due to COL2A1 mutation with early-onset osteoarthritis (OMIM:604864)
- COL9A1 (collagen type IX alpha 1 chain): epiphyseal dysplasia, multiple, 6 (OMIM:614135, 1/2)
- CUL7 (cullin 7): 3M syndrome 1 (OMIM:273750, 1/1)
